Cell type: Dendritic cell, Pancreas, Pancreatic Ductal Adenocarcinoma
Species: Homo sapiens
Database: CellMarker 2.0
Cell Ontology: CL:0000451
Papers: Germinal center reactions in tertiary lymphoid structures associate with neoantigen burden, humoral immunity and long-term survivorship in pancreatic cancer. Oncoimmunology 2021 (PMID 33796412) | Identification, Validation, and Utilization of Immune Cells in Pancreatic Ductal Adenocarcinoma Based on Marker Genes. Frontiers in immunology 2021 (PMID 33986743)
Tissue: Pancreas
Condition: Pancreatic Ductal Adenocarcinoma

Marker genes (3):
- CD1A (CD1a molecule): experiment (PMID 33986743)
- CD1C (CD1c molecule): experiment (PMID 33986743)
- CR2 (complement C3d receptor 2): reported as CD21; experiment (PMID 33796412)
